Organism: Homo sapiens
Source: miEAA, NPInter mature

microRNAs (1):
- hsa-miR-1197

microRNA set: NONHSAG003964
